BTBD7
Homo sapiens, miEAA, NPInter mature

microRNAs (24):
hsa-miR-520g-3p, hsa-miR-20a-3p, hsa-miR-106b-3p, hsa-miR-30c-1-3p, hsa-miR-17-3p, hsa-miR-100-3p, hsa-miR-519a-3p, hsa-miR-372-3p, hsa-miR-625-3p, hsa-miR-142-3p, hsa-miR-30c-2-3p, hsa-miR-93-3p, hsa-miR-664a-3p, hsa-miR-519c-3p, hsa-miR-143-3p, hsa-miR-519b-3p, hsa-miR-106a-3p, hsa-miR-153-3p, hsa-miR-20b-3p, hsa-miR-520h, hsa-miR-519d-3p, hsa-miR-526b-3p, hsa-miR-25-3p, hsa-miR-374a-3p
